microRNA set: Formyl peptide receptors bind formyl peptides and many other ligands
Species: Homo sapiens
Database: miEAA, miRPathDB Reactome mature

microRNAs (1):
hsa-miR-1260b
